Gene list: condensed chromosome (GO:0000793)
Species: Caenorhabditis elegans
Database: WormEnrichr library GO Cellular Component 2018
Set type: genes annotated to a Gene Ontology cellular component

Genes (68):
- him-5 (High Incidence of Males (increased X chromosome loss))
- mei-2 (Meiotic spindle formation protein 2)
- syp-4 (Synaptonemal complex protein 4)
- mcm-2 (DNA replication licensing factor MCM2)
- nol-6 (Nucleolar protein 6)
- zim-2 (C2H2-type domain-containing protein)
- hcp-6 (Condensin-2 complex subunit hcp-6)
- air-1 (Aurora kinase)
- swsn-2.2 (SWI/SNF chromatin-remodeling accessory subunit 2)
- ceh-39 (Homeobox protein ceh-39)
- cid-1 (4Fe-4S ferredoxin-type domain-containing protein)
- smc-5 (Structural maintenance of chromosomes protein 5)
- cdc-37 (Hsp90 chaperone protein kinase-targeting subunit;putative Hsp90 co-chaperone cdc37)
- daf-3 (Smad protein daf-3)
- ify-1 (Securin-like protein)
- sep-1 (Separin homolog sep-1)
- rad-51 (DNA repair protein RAD51 homolog)
- capg-1 (Condensin complex subunit capg-1)
- klp-7 (Kinesin-like protein)
- lin-54 (CRC domain-containing protein;Protein lin-54)
- pal-1 (Homeobox protein pal-1)
- scc-3 (Cohesin subunit scc-3)
- htp-3 (HORMA domain-containing protein)
- pam-1 (Puromycin-sensitive aminopeptidase)
- him-8 (C2H2-type domain-containing protein)
- dpy-28 (Condensin complex subunit 1)
- mel-26 (Protein maternal effect lethal 26;Protein roadkill)
- him-3 (HORMA domain-containing protein)
- hcp-4 (HoloCentric chromosome binding Protein)
- bir-1 (Chromosomal passenger complex protein bir-1)
- zfp-1 (Zinc finger protein zfp-1)
- ego-1 (RNA-directed RNA polymerase)
- air-2 (Aurora/IPL1-related protein kinase 2)
- cdc-6 (Cell division control protein)
- cpar-1 (Histone H3-like centromeric protein cpar-1)
- trr-1 (Transcription-associated protein 1)
- dsb-1 (Double-Strand Break factor)
- mcm-3 (DNA replication licensing factor MCM3)
- lab-1 (Long arms of the bivalent protein 1)
- zim-1 (C2H2-type domain-containing protein)
- plk-1 (Serine/threonine-protein kinase plk-1)
- smc-4 (Structural maintenance of chromosomes protein 4)
- rec-8 (Meiotic recombination protein rec-8)
- fcd-2 (FANCD2)
- atl-1 (Serine/threonine-protein kinase ATR;non-specific serine/threonine protein kinase)
- drh-3 (Helicase ATP-binding domain-containing protein)
- klp-19 (Kinesin-like protein klp-19)
- mbk-2 (Dual specificity tyrosine-phosphorylation-regulated kinase mbk-2)
- gcna-1 (Germ cell nuclear acidic-1 protein)
- mix-1 (Mitotic chromosome and X-chromosome-associated protein mix-1)
- csc-1 (Chromosome segregation and cytokinesis defective protein 1)
- htz-1 (Histone H2A.V)
- lin-5 (Spindle apparatus protein lin-5)
- smc-6 (Structural maintenance of chromosomes protein 6 homolog smc-6)
- ekl-1 (Tudor domain-containing protein)
- ztf-8 (C2H2-type domain-containing protein)
- hcp-3 (Histone H3-like centromeric protein hcp-3)
- fzy-1 (WD repeat-containing protein fzy-1)
- hpl-2 (Chromobox protein homolog hpl-2)
- baf-1 (Barrier-to-autointegration factor 1)
- csr-1 (Piwi domain-containing protein)
- brc-2 (DNA repair protein brc-2)
- zim-3 (C2H2-type domain-containing protein)
- rad-50 (DNA repair protein rad-50;Zinc-hook domain-containing protein)
- dsb-2 (Double-Strand Break factor)
- dpy-26 (Condensin complex subunit dpy-26)
- wee-1.3 (Membrane-associated tyrosine- and threonine-specific cdc2-inhibitory kinase wee-1.3)
- lin-14 (Protein lin-14)
